Organism: Homo sapiens
Source: miEAA, NPInter mature

microRNAs (3):
hsa-miR-149-3p, hsa-miR-331-3p, hsa-miR-488-3p

microRNA set: AP004289.2
